# inositol-3,4,5,6-tetrakisphosphate 1-kinase activity

Organism: Bos taurus
Source: Gene Ontology annotations
Aspect: molecular function
Evidence codes: EXP inferred from experiment; IBA biological aspect of ancestor; IEA electronic annotation

Catalysis of the reaction: 1D-myo-inositol 3,4,5,6-tetrakisphosphate + ATP = 1D-myo-inositol 1,3,4,5,6-pentakisphosphate + ADP + H+.

Genes annotated directly (1):
- ITPK1 (inositol-tetrakisphosphate 1-kinase): enables, EXP PMID:8662638; IEA; IBA

Identifier: GO:0047325
Synonyms: inositol 3,4,5,6-tetrakisphosphate 1-kinase activity
Parent terms: is a inositol tetrakisphosphate kinase activity
